Organism: Schizosaccharomyces pombe
Source: PomBase single-locus phenotype annotations (part 3 of 3)

Genes whose perturbation gives this phenotype, continued:
- set1: set1delta (deletion, cell growth assay) PMID:25375137
- sgf11: sgf11delta (deletion, competitive growth assay) PMID:27558664
- sgf29: sgf29delta (deletion, competitive growth assay) PMID:27558664; sgf29delta (deletion, cell growth assay) PMID:37787768; sgf29delta (deletion, cell growth assay) PMID:18684775
- sgf73: sgf73delta (deletion, competitive growth assay) PMID:27558664; sgf73delta (deletion, cell growth assay) PMID:18684775
- shd1: shd1delta (deletion, cell growth assay) PMID:37787768
- shg1: shg1delta (deletion, cell growth assay) PMID:37787768
- shk2: shk2delta (deletion, cell growth assay) PMID:37787768
- shm1: shm1delta (deletion, cell growth assay) PMID:37787768
- shm2: shm2delta (deletion, cell growth assay) PMID:37787768
- sib1 (ferrichrome synthetase Sib1): sib1delta (deletion, cell growth assay) PMID:37787768
- sib2: sib2delta (deletion, cell growth assay) PMID:37787768
- sib3: sib3delta (deletion, cell growth assay) PMID:37787768
- sif2: sif2delta (deletion, cell growth assay) PMID:37787768
- sif3: sif3delta (deletion, cell growth assay) PMID:37787768; sif3delta (deletion, cell growth assay) PMID:18684775
- sip1: sip1delta (deletion, cell growth assay) PMID:37787768
- sir1: sir1delta (deletion, cell growth assay) PMID:37787768; sir1delta (deletion, cell growth assay) PMID:9016341
- skb1: skb1delta (deletion, cell growth assay) PMID:37787768
- skb5: skb5delta (deletion, cell growth assay) PMID:37787768
- ski2: ski2delta (deletion, cell growth assay) PMID:18684775
- ski7: ski7delta (deletion, cell growth assay) PMID:37787768
- slm1: slm1delta (deletion, cell growth assay) PMID:37787768
- smp4 (protein Smp4): smp4delta (deletion, cell growth assay) PMID:37787768
- snf5 (SWI/SNF complex subunit Snf5): snf5delta (deletion, cell growth assay) PMID:37787768
- snr1: snr1delta (deletion, cell growth assay) PMID:37787768
- snt2: snt2delta (deletion, cell growth assay) PMID:37787768
- snx3: snx3delta (deletion, cell growth assay) PMID:37787768
- snx41: snx41delta (deletion, cell growth assay) PMID:37787768
- snz1: snz1delta (deletion, competitive growth assay) PMID:27558664
- sod1: sod1delta (deletion, cell growth assay) PMID:27005325
- sod2: sod2delta (deletion, cell growth assay) PMID:27005325
- sol1: sol1delta (deletion, competitive growth assay) PMID:27558664; sol1delta (deletion, cell growth assay) PMID:18684775
- spa2: spa2delta (deletion, cell growth assay) PMID:37787768
- spc1: spc1delta (deletion, cell growth assay) PMID:37787768
- spc19 (DASH complex subunit Spc19): spc19delta (deletion, cell growth assay) PMID:37787768
- spc2: spc2delta (deletion, cell growth assay) PMID:37787768
- spd1: spd1delta (deletion, competitive growth assay) PMID:27558664
- spf1: spf1delta (deletion, cell growth assay) PMID:18684775
- spn4: spn4delta (deletion, cell growth assay) PMID:37787768
- spn6: spn6delta (deletion, cell growth assay) PMID:37787768
- spo20: spo20delta (deletion, cell growth assay) PMID:37787768
- spo5: spo5delta (deletion, cell growth assay) PMID:37787768
- spo9: spo9delta (deletion, competitive growth assay) PMID:27558664; spo9delta (deletion, cell growth assay) PMID:37787768
- SPOM_SPAC1039.08: soa1delta (deletion, cell growth assay) PMID:18684775
- SPOM_SPAC1071.09C: djc9delta (deletion, cell growth assay) PMID:37787768
- SPOM_SPAC11D3.01C: SPAC11D3.01cdelta (deletion, cell growth assay) PMID:37787768
- SPOM_SPAC11D3.10: SPAC11D3.10delta (deletion, cell growth assay) PMID:37787768
- SPOM_SPAC12G12.16C: SPAC12G12.16cdelta (deletion, cell growth assay) PMID:37787768
- SPOM_SPAC1399.01C: SPAC1399.01cdelta (deletion, cell growth assay) PMID:37787768
- SPOM_SPAC13C5.04: SPAC13C5.04delta (deletion, cell growth assay) PMID:18684775
- SPOM_SPAC13G6.13: SPAC13G6.13delta (deletion, cell growth assay) PMID:37787768
- SPOM_SPAC15A10.06: nhx1delta (deletion, cell growth assay) PMID:37787768
- SPOM_SPAC1687.08: SPAC1687.08delta (deletion, cell growth assay) PMID:37787768
- SPOM_SPAC1687.14C: SPAC1687.14cdelta (deletion, cell growth assay) PMID:34984977
- SPOM_SPAC16A10.03C: SPAC16A10.03cdelta (deletion, cell growth assay) PMID:37787768
- SPOM_SPAC16E8.13: SPAC16E8.13delta (deletion, cell growth assay) PMID:37787768
- SPOM_SPAC17A2.11: SPAC17A2.11delta (deletion, cell growth assay) PMID:18684775
- SPOM_SPAC17H9.06C (uncharacterized protein): SPAC17H9.06cdelta (deletion, cell growth assay) PMID:37787768
- SPOM_SPAC186.02C (hydroxyacid dehydrogenase): SPAC186.02cdelta (deletion, cell growth assay) PMID:18684775
- SPOM_SPAC186.07C: SPAC186.07cdelta (deletion, cell growth assay) PMID:37787768
- SPOM_SPAC186.08C: ldh1delta (deletion, cell growth assay) PMID:37787768
- SPOM_SPAC1B1.02C: SPAC1B1.02cdelta (deletion, cell growth assay) PMID:37787768
- SPOM_SPAC1B3.01C: SPAC1B3.01cdelta (deletion, cell growth assay) PMID:37787768
- SPOM_SPAC1B3.06C: SPAC1B3.06cdelta (deletion, cell growth assay) PMID:37787768
- SPOM_SPAC1F12.10C: SPAC1F12.10cdelta (deletion, cell growth assay) PMID:37787768
- SPOM_SPAC222.18 (Srp1 family splicing factor): SPAC222.18delta (deletion, cell growth assay) PMID:37787768
- SPOM_SPAC22F8.05: SPAC22F8.05delta (deletion, cell growth assay) PMID:37787768
- SPOM_SPAC23C4.04C: SPAC23C4.04cdelta (deletion, cell growth assay) PMID:37787768
- SPOM_SPAC23C4.09C (chaperonin-containing T-complex associated protein): SPAC23C4.09cdelta (deletion, cell growth assay) PMID:37787768
- SPOM_SPAC27F1.10: SPAC27F1.10delta (deletion, cell growth assay) PMID:37787768
- SPOM_SPAC29E6.09: SPAC29E6.09delta (deletion, cell growth assay) PMID:37787768
- SPOM_SPAC2C4.09: SPAC2C4.09delta (deletion, cell growth assay) PMID:37787768
- SPOM_SPAC2F3.18C: SPAC2F3.18cdelta (deletion, cell growth assay) PMID:37787768
- SPOM_SPAC30D11.14C: SPAC30D11.14cdelta (deletion, cell growth assay) PMID:25375137
- SPOM_SPAC323.07C: SPAC323.07cdelta (deletion, cell growth assay) PMID:37787768
- SPOM_SPAC3A12.06C: SPAC3A12.06cdelta (deletion, cell growth assay) PMID:37787768
- SPOM_SPAC3C7.04: SPAC3C7.04delta (deletion, cell growth assay) PMID:18684775
- SPOM_SPAC3H5.11: SPAC3H5.11delta (deletion, competitive growth assay) PMID:27558664
- SPOM_SPAC4F10.17: SPAC4F10.17delta (deletion, cell growth assay) PMID:37787768
- SPOM_SPAC4G8.08 (mitochondrial iron ion transporter): mrs4delta (deletion, cell growth assay) PMID:37787768
- SPOM_SPAC4H3.01: SPAC4H3.01delta (deletion, cell growth assay) PMID:37787768
- SPOM_SPAC4H3.03C: SPAC4H3.03cdelta (deletion, cell growth assay) PMID:37787768
- SPOM_SPAC4H3.04C: SPAC4H3.04cdelta (deletion, cell growth assay) PMID:37787768
- SPOM_SPAC4H3.06: rss1delta (deletion, cell growth assay) PMID:37787768
- SPOM_SPAC513.04: SPAC513.04delta (deletion, cell growth assay) PMID:18684775
- SPOM_SPAC521.03: SPAC521.03delta (deletion, cell growth assay) PMID:18684775
- SPOM_SPAC57A10.08C: SPAC57A10.08cdelta (deletion, cell growth assay) PMID:37787768
- SPOM_SPAC57A7.15C: pex22delta (deletion, cell growth assay) PMID:37787768
- SPOM_SPAC607.07C: SPAC607.07cdelta (deletion, cell growth assay) PMID:37787768
- SPOM_SPAC630.06C: sni445delta (deletion, cell growth assay) PMID:18684775
- SPOM_SPAC630.07C: SPAC630.07cdelta (deletion, cell growth assay) PMID:37787768
- SPOM_SPAC644.09: SPAC644.09delta (deletion, cell growth assay) PMID:37787768
- SPOM_SPAC694.03: SPAC694.03delta (deletion, cell growth assay) PMID:37787768
- SPOM_SPAC6F6.04C: SPAC6F6.04cdelta (deletion, cell growth assay) PMID:37787768
- SPOM_SPAC6F6.11C: SPAC6F6.11cdelta (deletion, cell growth assay) PMID:37787768
- SPOM_SPAC7D4.12C: SPAC7D4.12cdelta (deletion, cell growth assay) PMID:37787768
- SPOM_SPAC8C9.04: SPAC8C9.04delta (deletion, cell growth assay) PMID:37787768
- SPOM_SPAC8E11.05C: laa2delta (deletion, cell growth assay) PMID:37787768
- SPOM_SPAC9.02C: SPAC9.02cdelta (deletion, competitive growth assay) PMID:27558664; SPAC9.02cdelta (deletion, cell growth assay) PMID:37787768; SPAC9.02cdelta (deletion, cell growth assay) PMID:18684775
- SPOM_SPAC922.09: SPAC922.09delta (deletion, cell growth assay) PMID:37787768
- SPOM_SPAC926.06C: SPAC926.06cdelta (deletion, cell growth assay) PMID:37787768
- SPOM_SPAC977.14C: SPAC977.14cdelta (deletion, cell growth assay) PMID:18684775
- SPOM_SPAC9G1.07: SPAC9G1.07delta (deletion, competitive growth assay) PMID:27558664; SPAC9G1.07delta (deletion, cell growth assay) PMID:37787768
- SPOM_SPAP14E8.05C: SPAP14E8.05cdelta (deletion, cell growth assay) PMID:37787768
- SPOM_SPAPB24D3.02C (amino-acid permease): SPAPB24D3.02cdelta (deletion, cell growth assay) PMID:37787768
- SPOM_SPBC1105.01 (rRNA-processing Rrp12-like protein): SPBC1105.01delta (deletion, cell growth assay) PMID:37787768
- SPOM_SPBC119.16C: den11delta (deletion, cell growth assay) PMID:37787768; den11delta (deletion, cell growth assay) PMID:18684775
- SPOM_SPBC1198.03C: SPBC1198.03cdelta (deletion, cell growth assay) PMID:37787768
- SPOM_SPBC11C11.01: SPBC11C11.01delta (deletion, cell growth assay) PMID:37787768; SPBC11C11.01delta (deletion, cell growth assay) PMID:25375137
- SPOM_SPBC1271.03C: SPBC1271.03cdelta (deletion, cell growth assay) PMID:37787768
- SPOM_SPBC1271.08C: SPBC1271.08cdelta (deletion, cell growth assay) PMID:37787768
- SPOM_SPBC12C2.03C (methionine synthase reductase): SPBC12C2.03cdelta (deletion, cell growth assay) PMID:37787768; SPBC12C2.03cdelta (deletion, cell growth assay) PMID:18684775
- SPOM_SPBC12D12.05C: SPBC12D12.05cdelta (deletion, cell growth assay) PMID:37787768
- SPOM_SPBC1348.07: SPBC1348.07delta (deletion, cell growth assay) PMID:18684775
- SPOM_SPBC15C4.04C: SPBC15C4.04cdelta (deletion, competitive growth assay) PMID:27558664
- SPOM_SPBC1604.03C: SPBC1604.03cdelta (deletion, competitive growth assay) PMID:27558664
- SPOM_SPBC1703.13C (inorganic phosphate transporter): mir1delta (deletion, cell growth assay) PMID:37787768
- SPOM_SPBC1711.15C: SPBC1711.15cdelta (deletion, cell growth assay) PMID:37787768
- SPOM_SPBC1778.09: SPBC1778.09delta (deletion, cell growth assay) PMID:37787768
- SPOM_SPBC18E5.01: SPBC18E5.01delta (deletion, cell growth assay) PMID:37787768
- SPOM_SPBC18E5.08: SPBC18E5.08delta (deletion, cell growth assay) PMID:37787768
- SPOM_SPBC18E5.10 (Fe-sulfur cluster assembly protein): SPBC18E5.10delta (deletion, cell growth assay) PMID:37787768
- SPOM_SPBC18H10.05: SPBC18H10.05delta (deletion, cell growth assay) PMID:37787768
- SPOM_SPBC19C7.11: SPBC19C7.11delta (deletion, cell growth assay) PMID:37787768
- SPOM_SPBC19G7.18C: mrx17delta (deletion, cell growth assay) PMID:18684775
- SPOM_SPBC1A4.04: SPBC1A4.04delta (deletion, cell growth assay) PMID:18684775
- SPOM_SPBC1E8.02: SPBC1E8.02delta (deletion, cell growth assay) PMID:37787768
- SPOM_SPBC20F10.02C (uncharacterized protein): SPBC20F10.02cdelta (deletion, cell growth assay) PMID:37787768
- SPOM_SPBC21.03C: SPBC21.03cdelta (deletion, cell growth assay) PMID:37787768
- SPOM_SPBC215.01: gyp4delta (deletion, cell growth assay) PMID:37787768; gyp4delta (deletion, cell growth assay) PMID:18684775
- SPOM_SPBC215.06C: SPBC215.06cdelta (deletion, cell growth assay) PMID:37787768
- SPOM_SPBC23G7.13C: SPBC23G7.13cdelta (deletion, cell growth assay) PMID:37787768
- SPOM_SPBC25B2.10: cru1delta (deletion, cell growth assay) PMID:37787768
- SPOM_SPBC2A9.14: SPBC2A9.14delta (deletion, cell growth assay) PMID:37787768
- SPOM_SPBC365.16: SPBC365.16delta (deletion, cell growth assay) PMID:37787768
- SPOM_SPBC3E7.09: SPBC3E7.09delta (deletion, cell growth assay) PMID:37787768
- SPOM_SPBC3H7.05C: acn1delta (deletion, cell growth assay) PMID:37787768
- SPOM_SPBC4.06: SPBC4.06delta (deletion, cell growth assay) PMID:18684775
- SPOM_SPBC405.02C: SPBC405.02cdelta (deletion, cell growth assay) PMID:37787768
- SPOM_SPBC405.03C: SPBC405.03cdelta (deletion, cell growth assay) PMID:37787768
- SPOM_SPBC428.12C (peptidyl-prolyl cis-trans isomerase E): SPBC428.12cdelta (deletion, cell growth assay) PMID:25375137
- SPOM_SPBC530.11C: SPBC530.11cdelta (deletion, cell growth assay) PMID:37787768
- SPOM_SPBC557.05: SPBC557.05delta (deletion, cell growth assay) PMID:37787768
- SPOM_SPBC56F2.05C (transcription factor): SPBC56F2.05cdelta (deletion, cell growth assay) PMID:37787768
- SPOM_SPBC577.11: SPBC577.11delta (deletion, cell growth assay) PMID:18684775
- SPOM_SPBC660.17C: SPBC660.17cdelta (deletion, cell growth assay) PMID:37787768
- SPOM_SPBC685.03: SPBC685.03delta (deletion, cell growth assay) PMID:18684775
- SPOM_SPBC887.02: SPBC887.02delta (deletion, cell growth assay) PMID:37787768
- SPOM_SPBC8D2.18C: sah1delta (deletion, cell growth assay) PMID:18684775
- SPOM_SPBP4H10.19C: cnx2delta (deletion, cell growth assay) PMID:37787768
- SPOM_SPBPB10D8.01: SPBPB10D8.01delta (deletion, cell growth assay) PMID:37787768; SPBPB10D8.01delta (deletion, cell growth assay) PMID:18684775
- SPOM_SPBPB10D8.04C: ssu1delta (deletion, cell growth assay) PMID:37787768
- SPOM_SPBPB10D8.06C (transporter): ssu3delta (deletion, cell growth assay) PMID:37787768
- SPOM_SPBPB21E7.05: SPBPB21E7.05delta (deletion, cell growth assay) PMID:37787768
- SPOM_SPBPB21E7.09 (L-asparaginase): SPBPB21E7.09delta (deletion, cell growth assay) PMID:37787768
- SPOM_SPBPB2B2.08: SPBPB2B2.08delta (deletion, cell growth assay) PMID:37787768
- SPOM_SPBPB2B2.19C: SPBPB2B2.19cdelta (deletion, cell growth assay) PMID:37787768; SPBPB2B2.19cdelta (deletion, cell growth assay) PMID:18684775
- SPOM_SPBPB7E8.02: SPBPB7E8.02delta (deletion, cell growth assay) PMID:37787768
- SPOM_SPCC1259.08: SPCC1259.08delta (deletion, cell growth assay) PMID:37787768
- SPOM_SPCC1259.16: SPCC1259.16delta (deletion, cell growth assay) PMID:37787768
- SPOM_SPCC162.02C: SPCC162.02cdelta (deletion, cell growth assay) PMID:18684775
- SPOM_SPCC16C4.04: pex26delta (deletion, cell growth assay) PMID:37787768; pex26delta (deletion, cell growth assay) PMID:18684775
- SPOM_SPCC18.10: SPCC18.10delta (deletion, cell growth assay) PMID:37787768
- SPOM_SPCC191.01: SPCC191.01delta (deletion, cell growth assay) PMID:37787768
- SPOM_SPCC1919.04: SPCC1919.04delta (deletion, cell growth assay) PMID:37787768; SPCC1919.04delta (deletion, cell growth assay) PMID:18684775
- SPOM_SPCC24B10.18: SPCC24B10.18delta (deletion, cell growth assay) PMID:37787768
- SPOM_SPCC24B10.20: SPCC24B10.20delta (deletion, cell growth assay) PMID:18684775
- SPOM_SPCC320.03: rgt1delta (deletion, cell growth assay) PMID:37787768
- SPOM_SPCC320.05: sul3delta (deletion, cell growth assay) PMID:37787768
- SPOM_SPCC553.12C: SPCC553.12cdelta (deletion, cell growth assay) PMID:37787768
- SPOM_SPCC594.02C: SPCC594.02cdelta (deletion, cell growth assay) PMID:37787768
- SPOM_SPCC613.02: SPCC613.02delta (deletion, cell growth assay) PMID:37787768; SPCC613.02delta (deletion, cell growth assay) PMID:18684775
- SPOM_SPCC622.14: SPCC622.14delta (deletion, cell growth assay) PMID:37787768
- SPOM_SPCC63.06: wdr89delta (deletion, cell growth assay) PMID:37787768
- SPOM_SPCC777.03C: SPCC777.03cdelta (deletion, cell growth assay) PMID:18684775
- SPOM_SPCC794.03: SPCC794.03delta (deletion, cell growth assay) PMID:18684775
- SPOM_SPCC794.04C: SPCC794.04cdelta (deletion, cell growth assay) PMID:37787768
- SPOM_SPCC794.15: SPCC794.15delta (deletion, cell growth assay) PMID:37787768
- spt2: spt2delta (deletion, cell growth assay) PMID:18684775
- spt20: spt20delta (deletion, competitive growth assay) PMID:27558664
- spt6: spt6delta (deletion, cell growth assay) PMID:25375137
- sqs2: sqs2delta (deletion, cell growth assay) PMID:37787768
- srb11: srb11delta (deletion, cell growth assay) PMID:37787768
- sro7: sro7delta (deletion, cell growth assay) PMID:37787768
- srp102: srp102delta (deletion, cell growth assay) PMID:18684775
- sry1 (serine racemase Sry1): sry1delta (deletion, cell growth assay) PMID:37787768
- ssl1: ssl1delta (deletion, cell growth assay) PMID:37787768
- ssn6: ssn6delta (deletion, cell growth assay) PMID:37787768
- sst2: sst2delta (deletion, cell growth assay) PMID:18684775
- sst4: sst4delta (deletion, cell growth assay) PMID:37787768
- ste20: ste20delta (deletion, cell growth assay) PMID:37787768
- sti1: sti1delta (deletion, cell growth assay) PMID:37787768
- stp1: stp1delta (deletion, competitive growth assay) PMID:27558664
- sty1: sty1delta (deletion, competitive growth assay) PMID:27558664; sty1delta (deletion, cell growth assay) PMID:37787768; sty1delta (deletion, cell growth assay) PMID:18684775; 5 more
- sua1: sua1delta (deletion, competitive growth assay) PMID:27558664; sua1delta (deletion, cell growth assay) PMID:18684775
- sum2: sum2delta (deletion, cell growth assay) PMID:18684775
- sur2: sur2delta (deletion, cell growth assay) PMID:37787768
- svp26: svp26delta (deletion, cell growth assay) PMID:37787768
- swc2: swc2delta (deletion, cell growth assay) PMID:37787768
- swc3: swc3delta (deletion, cell growth assay) PMID:37787768
- swc5: swc5delta (deletion, cell growth assay) PMID:37787768
- swr1: swr1delta (deletion, cell growth assay) PMID:37787768
- sxa1: sxa1delta (deletion, cell growth assay) PMID:37787768
- syj1: syj1delta (deletion, competitive growth assay) PMID:27558664; syj1delta (deletion, cell growth assay) PMID:37787768
- sym1: sym1delta (deletion, cell growth assay) PMID:18684775
- tah18: tah18delta (deletion, cell growth assay) PMID:37787768
- tcb1 (tricalbin, C2 domain protein (phospholipid binding) ER-plasma membrane tethering protein Tcb1): tcb1delta (deletion, cell growth assay) PMID:37787768
- tcb2 (tricalbin, C2 domain protein (phospholipid binding) ER-plasma membrane tethering protein Tcb2): tcb2delta (deletion, cell growth assay) PMID:37787768
- tcb3: tcb3delta (deletion, cell growth assay) PMID:37787768; tcb3delta (deletion, cell growth assay) PMID:18684775
- tcd1: tcd1delta (deletion, cell growth assay) PMID:37787768
- tcg1 (single-stranded telomeric-binding protein Tgc1): tcg1delta (deletion, competitive growth assay) PMID:27558664
- tda3: btn3delta (deletion, cell growth assay) PMID:37787768; btn3delta (deletion, cell growth assay) PMID:18684775
- tdh1: tdh1delta (deletion, cell growth assay) PMID:37787768
- tea4: tea4delta (deletion, cell growth assay) PMID:18684775
- tfg3: tfg3delta (deletion, cell growth assay) PMID:15616156
- tgp1: tgp1delta (deletion, cell growth assay) PMID:37787768
- thi201: thi201delta (deletion, cell growth assay) PMID:37787768
- tho7: tho7delta (deletion, competitive growth assay) PMID:27558664
- tht2: tht2delta (deletion, cell growth assay) PMID:37787768
- tif308: tif308delta (deletion, cell growth assay) PMID:34984977; tif308delta (deletion, cell growth assay) PMID:18684775
- tip41: tip41delta (deletion, cell growth assay) PMID:37787768
- tlc4: tlc4delta (deletion, cell growth assay) PMID:37787768; tlc4delta (deletion, cell growth assay) PMID:18684775
- tlg2: tlg2delta (deletion, competitive growth assay) PMID:27558664
- tmf1: tmf1delta (deletion, cell growth assay) PMID:37787768
- toe1: toe1delta (deletion, cell growth assay) PMID:37787768
- toe3: toe3delta (deletion, cell growth assay) PMID:37787768
- tom70: tom70delta (deletion, cell growth assay) PMID:18684775
- top1: top1delta (deletion, cell growth assay) PMID:18684775
- tor1: tor1delta (deletion, cell growth assay) PMID:34984977
- tpp2: tpp2delta (deletion, cell growth assay) PMID:37787768
- tps1: tps1delta (deletion, cell growth assay) PMID:37787768
- tps3: tps3delta (deletion, cell growth assay) PMID:37787768
- tra1: tra1delta (deletion, competitive growth assay) PMID:27558664; tra1delta (deletion, cell growth assay) PMID:37787768
- tre1: tre1delta (deletion, cell growth assay) PMID:37787768
- trk1: trk1delta (deletion, cell growth assay) PMID:37787768; trk1delta (deletion, cell growth assay) PMID:16164595
- trk2 (plasma membrane potassium ion transmembrane transporter Trk2): trk2delta (deletion, cell growth assay) PMID:16164595
- trm141: trm141delta (deletion, cell growth assay) PMID:18684775
- trs130 (TRAPP complex subunit Trs130): trs130delta (deletion, cell growth assay) PMID:37787768
- trs8502: trs8502delta (deletion, cell growth assay) PMID:37787768
- trx1 (thioredoxin Trx1): trx1delta (deletion, cell growth assay) PMID:37787768; trx1delta (deletion, cell growth assay) PMID:27005325
- trx2: trx2delta (deletion, cell growth assay) PMID:18684775; trx2delta (deletion, cell growth assay) PMID:27005325
- tsc1: tsc1delta (deletion, cell growth assay) PMID:18684775
- tsc2 (Rheb GAP, tuberin Tsc2): tsc2delta (deletion, cell growth assay) PMID:18684775
- tsr2: tsr2delta (deletion, cell growth assay) PMID:18684775
- tvp15: tvp15delta (deletion, cell growth assay) PMID:37787768
- txc1: txc1delta (deletion, cell growth assay) PMID:37787768
- txl1: txl1delta (deletion, cell growth assay) PMID:37787768
- uap1 (UDP-N-acetylglucosamine diphosphorylase Uap1/Qri1(predicted)): uap1delta (deletion, cell growth assay) PMID:37787768
- ubc12 (NEDD8-conjugating enzyme Ubc12): ubc12delta (deletion, cell growth assay) PMID:37787768
- ubc14: ubc14delta (deletion, cell growth assay) PMID:37787768
- ubi3: ubi3delta (deletion, cell growth assay) PMID:37787768
- ubi4: ubi4delta (deletion, cell growth assay) PMID:37787768
- ubp14: ubp14delta (deletion, cell growth assay) PMID:18684775
- uga1: uga1delta (deletion, cell growth assay) PMID:37787768
- ugp1: ugp1delta (deletion, cell growth assay) PMID:37787768
- ups2: ups2delta (deletion, cell growth assay) PMID:37787768
- usp102: usp102delta (deletion, cell growth assay) PMID:25375137
- utr4: utr4delta (deletion, cell growth assay) PMID:37787768
- vac14: vac14delta (deletion, cell growth assay) PMID:37787768
- vac7: vac7delta (deletion, cell growth assay) PMID:37787768
- vip1: vip1delta (deletion, competitive growth assay) PMID:27558664; vip1delta (deletion, cell growth assay) PMID:37787768; vip1delta (deletion, cell growth assay) PMID:25375137
- vps1: vps1delta (deletion, cell growth assay) PMID:37787768; vps1delta (deletion, cell growth assay) PMID:18684775
- vps11: vps11delta (deletion, cell growth assay) PMID:37787768
- vps17: vps17delta (deletion, competitive growth assay) PMID:27558664; vps17delta (deletion, cell growth assay) PMID:37787768; vps17delta (deletion, cell growth assay) PMID:18684775
- vps25: vps25delta (deletion, cell growth assay) PMID:37787768
- vps26: vps26delta (deletion, competitive growth assay) PMID:27558664; vps26delta (deletion, cell growth assay) PMID:37787768
- vps29: vps29delta (deletion, competitive growth assay) PMID:27558664; vps29delta (deletion, cell growth assay) PMID:37787768; vps29delta (deletion, cell growth assay) PMID:18684775
- vps3: vps3delta (deletion, cell growth assay) PMID:37787768
- vps33: vps33delta (deletion, microscopy) PMID:12868054
- vps35: vps35delta (deletion, competitive growth assay) PMID:27558664
- vps38: vps38delta (deletion, cell growth assay) PMID:37787768
- vps4: vps4delta (deletion, cell growth assay) PMID:37787768
- vps60: vps60delta (deletion, cell growth assay) PMID:18684775
- vps66: vps66delta (deletion, cell growth assay) PMID:37787768; vps66delta (deletion, cell growth assay) PMID:18684775
- vps71: vps71delta (deletion, cell growth assay) PMID:37787768
- vps8: vps8delta (deletion, cell growth assay) PMID:37787768
- vps901: vps901delta (deletion, cell growth assay) PMID:37787768
- vsl1: vsl1delta (deletion, competitive growth assay) PMID:27558664; vsl1delta (deletion, cell growth assay) PMID:37787768; vsl1delta (deletion, cell growth assay) PMID:18684775
- vts1: vts1delta (deletion, competitive growth assay) PMID:27558664
- wdr7: wdr7delta (deletion, cell growth assay) PMID:37787768
- wdr83: wdr83delta (deletion, cell growth assay) PMID:18684775
- whi2: whi2delta (deletion, cell growth assay) PMID:37787768
- wis1: wis1delta (deletion, cell growth assay) PMID:37787768
- wis4 (MAP kinase kinase kinase Wis4): wis4delta (deletion, cell growth assay) PMID:18684775
- wss2: wss2delta (deletion, cell growth assay) PMID:37787768
- xrc4: xrc4delta (deletion, cell growth assay) PMID:37787768
- yaf9: yaf9delta (deletion, cell growth assay) PMID:18684775
- yap18: yap18delta (deletion, cell growth assay) PMID:37787768
- ymc1: ymc1delta (deletion, cell growth assay) PMID:37787768; ymc1delta (deletion, cell growth assay) PMID:18684775
- yme1: yme1delta (deletion, cell growth assay) PMID:37787768
- ymr1: ymr1delta (deletion, cell growth assay) PMID:37787768
- ynd1: ynd1delta (deletion, cell growth assay) PMID:37787768
- yox1: yox1delta (deletion, cell growth assay) PMID:18684775
- ypa1: ypa1delta (deletion, cell growth assay) PMID:37787768; ypa1delta (deletion, cell growth assay) PMID:18684775
- ypa2: ypa2delta (deletion, cell growth assay) PMID:18684775
- ypt7: ypt7delta (deletion, cell growth assay) PMID:37787768
- ysp2: ysp2delta (deletion, competitive growth assay) PMID:27558664
- zhf1: zhf1delta (deletion, cell growth assay) PMID:18684775
- zip1: zip1delta (deletion, competitive growth assay) PMID:27558664; zip1delta (deletion, cell growth assay) PMID:37787768; zip1delta (deletion, cell growth assay) PMID:18684775
- zip2 (zinc transporter): zip2delta (deletion, cell growth assay) PMID:37787768
- zip3: zip3delta (deletion, cell growth assay) PMID:37787768
- zrg17: zrg17delta (deletion, cell growth assay) PMID:37787768
- zrt1: zrt1delta (deletion, cell growth assay) PMID:37787768
- zta1 (NADPH quinone oxidoreductase/ARE-binding protein): zta1delta (deletion, cell growth assay) PMID:18684775
- zym1 (metallothionein Zym1): zym1delta (deletion, cell growth assay) PMID:18684775; zym1delta (deletion, cell growth assay) PMID:15107426

Phenotype: sensitive to cadmium
A phenotype observed in the vegetative growth phase of the life cycle in which cells show increased sensitivity to cadmium. Cells stop growing (and may die) at a concentration of cadmium ions that allows wild type cells to grow.
Identifier: FYPO:0000096
Synonyms: hypersensitive to cadmium; sensitive to cadmium during vegetative growth; sensitive to cadmium ions
Parent terms: is a increased sensitivity to chemical during vegetative growth
